T WAVE MORPHOLOGY RESTITUTION DURING RECOVERY FROM EXERCISE (MTAG)
Homo sapiens, Enrichr library GWAS Catalog 2025

Set type: genes mapped to variants associated with a trait
Resource: https://www.ebi.ac.uk/gwas

Genes (9):
CAMK2D, KCNQ1, KLF12, NOS1AP, SCN10A, SCN5A, SOX5, SSBP3, TSC22D2
